Organism: Drosophila melanogaster
Source: Alliance of Genome Resources disease annotations
Evidence codes: IEA electronic annotation

Associated genes (1):
- Mhc (Myosin heavy chain): implicated via orthology, IEA based on MYH3 (Hsa) | implicated, CEA (P{Mhc.DA2B}unspecified) PMID:32799913

Disease: distal arthrogryposis type 2B3
A distal arthrogryposis type 2B that has material basis in heterozygous mutation in the MYH3 gene on chromosome 17p13.1.
Identifier: DOID:0111602
Synonyms: DA2B3; distal arthrogryposis type 2B3 (Sheldon-Hall)
Parent terms: is a autosomal dominant disease; is a distal arthrogryposis type 2B
